autosomal recessive distal hereditary motor neuronopathy 1
Mus musculus, Alliance of Genome Resources disease annotations

A spinal muscular atrophy characterized by autosomal recessive inheritance of severe respiratory distress resulting from diaphragmatic paralysis that predominantly involves the upper limbs and distal muscles that has material basis in homozygous or compound heterozygous mutation in the IGHMBP2 gene on chromosome 11q13.

Identifier: DOID:0111064
Synonyms: autosomal recessive distal spinal muscular atrophy 1; autosomal recessive spinal muscular atrophy with respiratory distress; DHMN6; diaphragmatic spinal muscular atrophy; distal hereditary motor neuronopathy, autosomal recessive 1; distal hereditary motor neuronopathy, Harding type VI
Parent terms: is a autosomal recessive distal hereditary motor neuronopathy; is a newborn respiratory distress syndrome
Evidence codes: IEA electronic annotation; TAS traceable author statement

Associated genes (1):
- Ighmbp2 (immunoglobulin mu DNA binding protein 2): implicated, TAS (Ighmbp2<em1Cll>) PMID:34726235; TAS (Ighmbp2<nmd-2J>) PMID:15269181 | implicated via orthology, IEA based on HCS1 (Sce), IGHMBP2 (Hsa)
